# Ligand-gated ion channel

Organism: Homo sapiens
Source: Human Protein Atlas

Genes (78):
CHRNA1, CHRNA10, CHRNA2, CHRNA3, CHRNA4, CHRNA5, CHRNA6, CHRNA7, CHRNA9, CHRNB1, CHRNB2, CHRNB3, CHRNB4, CHRND, CHRNE, CHRNG, CNGA1, CNGA2, CNGA3, CNGA4, CNGB1, CNGB3, GABRA1, GABRA2, GABRA3,
GABRA4, GABRA5, GABRA6, GABRB1, GABRB2, GABRB3, GLRA1, GLRA2, GLRA3, GLRB, GRIA1, GRIA2, GRIA3, GRIA4, GRID1, GRID2, GRIK1, GRIK2, GRIK3, GRIK4, GRIK5, GRIN1, GRIN2A, GRIN2B, GRIN2C,
GRIN2D, GRIN3A, GRIN3B, HCN1, HCN2, HCN3, HCN4, HTR3A, HTR3B, HTR3C, HTR3D, HTR3E, ITPR1, ITPR2, ITPR3, P2RX1, P2RX2, P2RX3, P2RX4, P2RX5, P2RX6, P2RX7, RYR1, RYR2, RYR3,
TRPM1, TRPM5, ZACN
